Organism: Homo sapiens
Source: Gene Ontology annotations
Aspect: biological process
Evidence codes: IDA direct assay; IEA electronic annotation; IMP mutant phenotype; ISS sequence or structural similarity

Genes annotated directly (5):
- NCOR2 (nuclear receptor corepressor 2): involved in, IMP PMID:19955185; IEA
- NCOR1 (nuclear receptor corepressor 1): involved in, IEA
- PDK2 (pyruvate dehydrogenase kinase 2): involved in, ISS; IEA
- PDK4 (pyruvate dehydrogenase kinase 4): involved in, ISS; IEA
- PPARA (peroxisome proliferator activated receptor alpha): involved in, IDA PMID:19955185

Further genes annotated to more specific terms (135):
- NME1 (NME/NM23 nucleoside diphosphate kinase 1)
- UGT1A10 (UDP glucuronosyltransferase family 1 member A10)
- NR1H2 (nuclear receptor subfamily 1 group H member 2)
- SIRT4 (sirtuin 4)
- ETFBKMT (electron transfer flavoprotein subunit beta lysine methyltransferase)
- EDN1 (endothelin 1)
- UGT1A4 (UDP glucuronosyltransferase family 1 member A4)
- ACADVL (acyl-CoA dehydrogenase very long chain)
- PLAA (phospholipase A2 activating protein)
- PPARGC1A (PPARG coactivator 1 alpha)
- PPARG (peroxisome proliferator activated receptor gamma)
- ADCK2 (aarF domain containing kinase 2)
- GGCX (gamma-glutamyl carboxylase)
- AKT1 (AKT serine/threonine kinase 1)
- ACADL (acyl-CoA dehydrogenase long chain)
- AKT2 (AKT serine/threonine kinase 2)
- PRMT3 (protein arginine methyltransferase 3)
- MIR766 (microRNA 766)
- MFSD2A (MFSD2 lysolipid transporter A, lysophospholipid)
- APOC1 (apolipoprotein C1)
- TYSND1 (trypsin like peroxisomal matrix peptidase 1)
- CREB1 (cAMP responsive element binding protein 1)
- PIBF1 (progesterone immunomodulatory binding factor 1)
- PPARD (peroxisome proliferator activated receptor delta)
- ACACB (acetyl-CoA carboxylase beta)
- SOX9 (SRY-box transcription factor 9)
- PTGS2 (prostaglandin-endoperoxide synthase 2)
- GDF15 (growth differentiation factor 15)
- ADIPOQ (adiponectin, C1Q and collagen domain containing)
- PLIN5 (perilipin 5)
- PANK2 (pantothenate kinase 2)
- LPGAT1 (lysophosphatidylglycerol acyltransferase 1)
- FGF19 (fibroblast growth factor 19)
- MIR33A (microRNA 33a)
- AVP (arginine vasopressin)
- ELOVL5 (ELOVL fatty acid elongase 5)
- TPK1 (thiamin pyrophosphokinase 1)
- ABCD2 (ATP binding cassette subfamily D member 2)
- STAR (steroidogenic acute regulatory protein)
- CD74 (CD74 molecule)
- UGT1A9 (UDP glucuronosyltransferase family 1 member A9)
- APOA5 (apolipoprotein A5)
- BMP6 (bone morphogenetic protein 6)
- MIR182 (microRNA 182)
- SIRT2 (sirtuin 2)
- MID1IP1 (MID1 interacting protein 1)
- MIR342 (microRNA 342)
- APPL2 (adaptor protein, phosphotyrosine interacting with PH domain and leucine zipper 2)
- GIP (gastric inhibitory polypeptide)
- UGT1A7 (UDP glucuronosyltransferase family 1 member A7)
- CAV1 (caveolin 1)
- ERLIN1 (ER lipid raft associated 1)
- RDH10 (retinol dehydrogenase 10)
- BGLAP (bone gamma-carboxyglutamate protein)
- UBR4 (ubiquitin protein ligase E3 component n-recognin 4)
- CEACAM1 (CEA cell adhesion molecule 1)
- PLA2G3 (phospholipase A2 group III)
- CPT1A (carnitine palmitoyltransferase 1A)
- REST (RE1 silencing transcription factor)
- GHSR (growth hormone secretagogue receptor)
- TRIB3 (tribbles pseudokinase 3)
- MIR96 (microRNA 96)
- BRCA1 (BRCA1 DNA repair associated)
- SIRT5 (sirtuin 5)
- APOC3 (apolipoprotein C3)
- MIR204 (microRNA 204)
- APOA4 (apolipoprotein A4)
- IRS2 (insulin receptor substrate 2)
- MTLN (mitoregulin)
- ANGPTL4 (angiopoietin like 4)
- PDP1 (pyruvate dehydrogenase phosphatase catalytic subunit 1)
- EDN2 (endothelin 2)
- DKK3 (dickkopf Wnt signaling pathway inhibitor 3)
- MIR548P (microRNA 548p)
- MIR30C1 (microRNA 30c-1)
- TWIST1 (twist family bHLH transcription factor 1)
- FGFR4 (fibroblast growth factor receptor 4)
- CES1 (carboxylesterase 1)
- PDK3 (pyruvate dehydrogenase kinase 3)
- KAT2B (lysine acetyltransferase 2B)
- SLC45A3 (solute carrier family 45 member 3)
- MLYCD (malonyl-CoA decarboxylase)
- BMP2 (bone morphogenetic protein 2)
- EGR1 (early growth response 1)
- FABP5 (fatty acid binding protein 5)
- CYP7A1 (cytochrome P450 family 7 subfamily A member 1)
- CLCN2 (chloride voltage-gated channel 2)
- MIR185 (microRNA 185)
- PDK1 (pyruvate dehydrogenase kinase 1)
- ABCB11 (ATP binding cassette subfamily B member 11)
- IL1B (interleukin 1 beta)
- ABCD1 (ATP binding cassette subfamily D member 1)
- DGAT2 (diacylglycerol O-acyltransferase 2)
- APOC2 (apolipoprotein C2)
- KLHL25 (kelch like family member 25)
- ADM (adrenomedullin)
- NR1D1 (nuclear receptor subfamily 1 group D member 1)
- AKR1C3 (aldo-keto reductase family 1 member C3)
- LONP2 (lon peptidase 2, peroxisomal)
- DAB2 (DAB adaptor protein 2)
- WNT4 (Wnt family member 4)
- NR1H4 (nuclear receptor subfamily 1 group H member 4)
- UGT1A1 (UDP glucuronosyltransferase family 1 member A1)
- GPRC6A (G protein-coupled receptor class C group 6 member A)
- DGKQ (diacylglycerol kinase theta)
- MLXIPL (MLX interacting protein like)
- PGK1 (phosphoglycerate kinase 1)
- UGT1A6 (UDP glucuronosyltransferase family 1 member A6)
- DKKL1 (dickkopf like acrosomal protein 1)
- INS (insulin)
- SIRT1 (sirtuin 1)
- PPTC7 (protein phosphatase targeting COQ7)
- COP1 (COP1 E3 ubiquitin ligase)
- H6PD (hexose-6-phosphate dehydrogenase/glucose 1-dehydrogenase)
- AVPR1A (arginine vasopressin receptor 1A)
- IRS1 (insulin receptor substrate 1)
- SLC22A13 (solute carrier family 22 member 13)
- PDPR (pyruvate dehydrogenase phosphatase regulatory subunit)
- WDTC1 (WD and tetratricopeptide repeats 1)
- KIF12 (kinesin family member 12)
- FANCD2OS (FANCD2 opposite strand)
- FABP3 (fatty acid binding protein 3)
- ERLIN2 (ER lipid raft associated 2)
- PRKAG2 (protein kinase AMP-activated non-catalytic subunit gamma 2)
- UGT1A3 (UDP glucuronosyltransferase family 1 member A3)
- DCAF5 (DDB1 and CUL4 associated factor 5)
- MIR132 (microRNA 132)
- BCKDK (branched chain keto acid dehydrogenase kinase)
- PROX1 (prospero homeobox 1)
- STARD4 (StAR related lipid transfer domain containing 4)
- GPIHBP1 (glycosylphosphatidylinositol anchored high density lipoprotein binding protein 1)
- BMP5 (bone morphogenetic protein 5)
- NR1H3 (nuclear receptor subfamily 1 group H member 3)
- UGT1A8 (UDP glucuronosyltransferase family 1 member A8)
- EIF6 (eukaryotic translation initiation factor 6)

GO term: regulation of ketone metabolic process
Any process that modulates the chemical reactions and pathways involving any of a class of organic compounds that contain the carbonyl group, CO, and in which the carbonyl group is bonded only to carbon atoms. The general formula for a ketone is RCOR, where R and R are alkyl or aryl groups.
Identifier: GO:0010565
Parent terms: is a regulation of metabolic process
Regulates: regulates ketone metabolic process
Child terms with annotated genes: regulation of ketone biosynthetic process (22); regulation of fatty acid metabolic process (107); regulation of aldosterone metabolic process (8); regulation of bile acid biosynthetic process (11); regulation of retinoic acid biosynthetic process (3)
